CAL12T
Homo sapiens, Harmonizome dataset CCLE Cell Line Gene Expression Profiles

Set type: cell line
Association: gene-cell line associations by differential expression of gene across cell lines
Measurement: gene expression by microarray

High expression (248):
ITPK1, MOB3B, KAT14, NID2, EQTN, ODAPH, CRYGC, PFN4, LOC541472, C22orf23, MFAP3L, PPIL2, SYT14, LMTK3, NOCT, NLRP8, LOC100286925, MAPK1, RWDD2B, LINC00320, TRIML2, ELOA2, SIGLEC16, YDJC, RHOF,
CATSPERZ, TMOD3, C14orf119, OR12D3, COMT, TOP3B, SDF2L1, CRCT1, DNAJC28, RHOD, ZNF19, IFNAR1, CYP2C8, MMP9, RANBP1, TTYH1, PRKCE, SLC27A4, PRMT5-AS1, TP53I3, LOC728613, LYPD3, RLN2, UBE2L3, MRPL52,
SNAP29, PARD6B, PICSAR, ZSCAN1, VSIG10, TMIE, PP14571, ZNF365, PAQR7, C1QC, DISP2, TTC27, RTL10, LOC339874, HPYR1, USP43, FAM9A, LOC154872, CYP24A1, CYP11A1, HERC3, ALOX12B, RHOV, CLN5, HSF2BP,
ITCH, RGS20, CALB2, SMOX, SPMAP1, ACP1, PET117, GNB1L, SLC44A2, NUP37, ABHD4, LOC100130548, DGCR8, PRMT5, METTL21A, GMPR2, RNF217, SLCO2A1, SYT16, ADK, SCD5, CHRNB1, MAGEB4, SPRR3, WDR4,
AP4S1, AVPI1, LY6G6C, GTPBP8, GART, ISCA2, PPP1R3A, PAK6-AS1, PLCXD3, FLVCR2, C10orf55, MOB3C, TIMCC, ERG28, ANXA2P1, PRB4, IL36RN, DNASE1L1, MIS18A, PPP1R1C, ZBED2, S100A10, EMC9, JDP2, LRRC57,
PLGRKT, FAM209B, PRPF40B, PI4KA, LRRC8A, C3orf36, SPRR1B, NOX5, SUMO3, SNX18, PSORS1C2, HEATR4, AMOTL1, VGLL1, NT5DC4, KRT6C, EFCAB5, PNPLA7, SLC38A9, PARP2, LIPA, AIFM3, TREH, A2ML1, AJAP1,
SIGLEC11, CRTAM, HIC2, KLHL22, GJB3, UPK2, TRIP4, ERCC6, TRAV9-2, CLTB, MRPL46, AFG1L, CLIC4, SRXN1, SPATA12, TGM2, ACOT4, ROPN1L, PTGES, SNX6, RIMKLB, SPACA1, MRPS22, CCNYL1, SLC30A1,
TAF1B, TJP1, KCNRG, ARRDC1, LOC100507513, ABCG2, UBL3, MAPK1IP1L, CCL18, NKX3-1, MRO, CGRRF1, PPM1F, SERPINB5, LOC284395, MRPL39, CGA, CD1E, SOX15, RPL10, TMPRSS11E, CDA, CRYZL1, NAA20, KIR2DL3,
B4GALT4, BMPER, CORO6, PGBD3, TSSK4, ATPSCKMT, TTLL5, EDF1, SLC13A5, DUS2, CST8, DUSP11, GABARAPL3, HSD3B1, COX15, ACTRT3, THAP7, SLX9, IFNA1, CST6, DAW1, ZWILCH, TNFAIP1, SLCO1C1, SACK1B,
SMIM5, SLC26A8, FBXL19-AS1, NEDD8, SLC25A41, ANP32CP, SLC7A2, KCNJ5-AS1, LOC100506289, RMDN1, GDPD3, PRAMEF11, GPR39, ANP32D, HCG4, RLN1, FREY1, VSTM1, ALOXE3, PLB1, RTN4IP1, PIGV, SPMIP9

Low expression (89):
DUS3L, KLF1, RBPJ, MIEN1, KEAP1, ZNF292, ORAI2, ZNF764, C1orf162, GPC2, LOC100289230, TMEM65, KMT2E, COPS7B, GTSE1-DT, AGPAT1, MLC1, EBP, MPST, SRRM5, LRRC66, HIPK1, IGLL3P, ARID4B, PHRF1,
IL21, NNT, PTH, PLXNC1, PLA2R1, DDIT3, TAS2R14, SND1-IT1, MACIR, GTF2A2, TST, CSKMT, LENG8, MIRLET7BHG, ALKAL2, DNAJB9, PAK1, OXCT1, TRPC2, SKP1, BAZ1B, EN1, EPYC, CD320, TSHZ1,
STIM2, KLHL15, PARP10, PDK3, EPM2A, DPY19L3, AP4M1, LOC400940, ORMDL1, NXPH4, ERVK13-1, CD99L2, BCOR, MBD6, RNF166, STK39, ZCCHC7, LCN1, ANKRD33, GBA2, RO60, THOC2, MYPOP, POLK, HNRNPU,
COX7B2, MGC16142, DGLUCY, PRPH2, ZNF225, PABIR2, SAA3P, NREP, SMARCC2, SERTM1, GCAT, HOXD13, NPBWR2, TCF24
